# ARRHYTHMOGENIC RIGHT VENTRICULAR DYSPLASIA, FAMILIAL, 2

Organism: Homo sapiens
Source: DisGeNET, all sources
Class: Disease or Syndrome

Score 0.3 or more (5):
RYR2, LMNA, TTN, LDB3, CTNNA3

Score below 0.1, mostly text-mined (1):
- TGFB3 (transforming growth factor beta 3)

UMLS: C1832931
